Organism: Pseudomonas aeruginosa PAO1
Source: Gene Ontology annotations
Aspect: molecular function
Evidence codes: IEA electronic annotation

Genes annotated directly (1):
- PA0935 (nucleoside triphosphate pyrophosphohydrolase): enables, IEA

GO term: ATP diphosphatase activity
Catalysis of the reaction: ATP + H2O = AMP + H+ + diphosphate.
Identifier: GO:0047693
Synonyms: adenosine triphosphate pyrophosphatase activity; ATP diphosphohydrolase (diphosphate-forming); ATP pyrophosphatase activity
Parent terms: is a nucleoside triphosphate diphosphatase activity
